# regulation of hydrogen peroxide metabolic process

Organism: Mus musculus
Source: Gene Ontology annotations
Aspect: biological process
Evidence codes: IBA biological aspect of ancestor; IEA electronic annotation; IMP mutant phenotype; ISO sequence orthology

Any process that modulates the frequency, rate or extent of the chemical reactions and pathways involving hydrogen peroxide.

Genes annotated directly (4):
- Insr (insulin receptor): involved in, ISO
- Pink1 (PTEN induced putative kinase 1): involved in, IMP PMID:24553947
- Prdx2 (peroxiredoxin 2): acts upstream of or within, IMP PMID:17325201
- Noxa1 (NADPH oxidase activator 1): involved in, IBA; IEA; ISO

Further genes annotated to more specific terms (14):
Ctns, Duoxa1, Duoxa2, Fyn, Hdac6, Mfn2, Mpv17l, Mt3, Nnt, Nox4, Snca, Sod2, Stat3, Zfp13

Identifier: GO:0010310
Synonyms: regulation of hydrogen peroxide metabolism
Parent terms: is a regulation of reactive oxygen species metabolic process
Regulates: regulates hydrogen peroxide metabolic process
Child terms with annotated genes: negative regulation of hydrogen peroxide metabolic process (6); regulation of hydrogen peroxide biosynthetic process (10); regulation of hydrogen peroxide catabolic process (3)
